Ap1g1
Mus musculus, miEAA, NPInter mature

microRNAs (8):
- mmu-miR-3085-3p
- mmu-miR-759
- mmu-miR-93-3p
- mmu-miR-101b-3p
- mmu-miR-409-3p
- mmu-miR-295-3p
- mmu-miR-877-3p
- mmu-miR-3064-5p
